Relations of Homo sapiens GATA4 in MSigDB transcription factor motif sets, through Pathway Commons

GATA4 controls expression of ACTN1; ADGRB2; ADGRL1; AKAP6; ALDH4A1; ALK; AMD1; AMOT; ANKRD28; ARF6; ARHGEF2; ARPP21; ASB3; ATP12A; ATP2B3; ATP2B4; AUTS2; B4GALNT1; BCL6; BEND4; BMP4; BNC2; BTG2; C12orf50; C6orf62.
GATA4 controls expression of CAPN1; CARF; CBL; CCDC138; CCM2L; CELF4; CHCHD7; CHN2; CHRM1; CLDND2; CNR1; CNTD1; CNTF; COA3; COL15A1; CPEB4; CPLANE1; CREB3; CRYAB; CSN2; CSRP3; CTNND1; CXCL5; CXCL6; CXCR5.
GATA4 controls expression of CXXC5; DDX17; DGKA; DLL4; DMD; DNAH17; DSG4; E2F3; EBF1; ECT2; EGFL7; EGR3; ELAVL2; ERF; ERLEC1; ESRRG; ETFB; ETS1; EVX1; FAM217B; FAM53B; FCGR1A; FCRLA; FGF16; FGF23.
GATA4 controls expression of FN1; FNBP1L; FOXD3; FOXP2; FSBP; FST; GPC6; GPHA2; GPR173; GPR21; GPX1; GRM1; GTF2A1; HHIP; HINT1; HIRA; HMGN5; HOXA3; HOXA7; HOXB2; HOXC11; HOXC4; HOXD3; HSPB2; HTR2B.
GATA4 controls expression of ID2; IKZF2; IL10; IL4; JADE2; JARID2; KCNQ4; KLHDC8B; KRIT1; KTN1; LAMTOR1; LBX1; LENG9; LHFPL1; LHX4; LHX6; LIF; LIFR; LINC01101; LIX1; LIX1L; LMO2; LMO3; LNPEP; LRRTM3.
GATA4 controls expression of LRRTM4; LSM12; LYVE1; MAP3K20; MARCKSL1; MAZ; MBNL1; MEIS1; MEIS2; MFSD14B; MID2; MIDEAS; MIR9-1HG; MRPS18B; MYB; MYOT; MYRF; NDP; NEDD4L; NEUROG2; NEXN; NFKB2; NKX2-1; NNAT; NOS1.
GATA4 controls expression of NPPB; NR2F2; NRP1; OLIG3; OTX2; OVOL1; PA2G4; PARP8; PCDHGA5; PCF11; PCYT1B; PDE4D; PHF21A; PI15; PIM2; PIP5K1B; PLAG1; PLAGL2; PLSCR3; PLXNA2; PNMA1; POFUT1; POLR1A; POU4F2; POU6F2.
GATA4 controls expression of PPARGC1A; PPP1R3D; PPP2R5C; PRG4; PRKAG1; PSEN1; PTCD3; PTMS; PURA; PYM1; RAPGEFL1; RASAL2; RFX5; RGS1; RHOG; RIBC2; RTKN2; RUNX1T1; SCN3A; SCUBE1; SEMA3A; SEPTIN9; SF1; SH2D3C; SLC16A6.
GATA4 controls expression of SLC25A28; SLC26A9; SLC35A1; SLC8A3; SLCO5A1; SLTM; SMAD6; SMARCE1; SMC1B; SNX20; SOSTDC1; SOX2; SOX5; SP6; SREK1; SRSF8; SSBP3; STAG2; STC1; TCF7L2; TFAP2D; TFDP2; TLN1; TMEM100; TMEM154.
GATA4 controls expression of TMEM164; TMEM178A; TMEM71; TMOD3; TNFRSF19; TNRC6A; TOB1; TOMM20; TPT1; TRERF1; TRPC5; TSHZ2; UBE2D1; VEGFD; VGF; VPS11; WFIKKN2; WNT16; YWHAG; ZBTB18; ZEB2; ZIC1; ZIC4; ZNF462; ZNF521.
GATA4 controls expression of ZNF654.
GATA4 has its expression controlled by ARNT; CEBPA; CUX1; ESR1; ETS2; FOXL1; GATA1; HNF4A; MAX; MEF2A; MYC; NR1H4; REL; RELA; RUNX1; TLX2; TP53.